Organism: Homo sapiens
Source: ENCORI (starBase), predicted sites supported by Argonaute CLIP-seq

Targets (515):
AASDHPPT, ABHD2, ABL1, ABL2, AC007192.1, AC011511.4, AC018362.3, ACTN4, ACVR1B, ACVR2B, ADGRG1, AGTRAP, AIMP1, AK3, AKAP13, AL157935.2, ALCAM, ALDH1A2, ALDOC, AMFR, ANKRD52, ANP32B, AP3D1, AP3M1, APPBP2,
ARFGAP1, ARFGAP2, ARHGAP1, ARHGAP19, ARHGDIA, ARPC3, ATP11A, ATP6V1E1, ATXN1, AVL9, B4GALT6, BACE2, BAK1, BAZ1B, BCAS1, BCL2L2-PABPN1, BCL7A, BEGAIN, BHLHE40, BRI3BP, BSG, C11orf24, C19orf25, C1orf198, C2orf68,
CADM1, CALHM2, CAMK2N1, CAPZB, CASZ1, CAV1, CBFA2T3, CBS, CBX2, CCDC106, CCDC117, CCDC127, CCDC6, CCDC93, CCND2, CD55, CDH5, CDIPT, CDR2L, CENPN, CENPO, CISH, CKAP4, CKB, CLASP2,
CLDN1, CLDN6, CLIP4, CNOT12, CNOT6, COG2, COL6A1, COL6A2, COPA, COX19, CPT1A, CREB3L2, CREBRF, CRK, CRKL, CRTAP, CRTC2, CSTB, CTDNEP1, CTDSPL2, CTSB, CYP26B1, CYTH1, DBN1, DCAKD,
DCTN5, DCUN1D1, DHX8, DIDO1, DIP2A, DNAJC24, DNAJC5, DOCK4, DOHH, DPM2, DPYSL2, DSTYK, DTX2, DUSP7, DVL3, EGR1, EIF4A3, EIF4EBP2, ELK1, EMC10, EMC8, EP400, EPAS1, EPHA4, ERBB3,
ERLIN1, ESAM, ETNK2, ETV1, EXOG, EXT2, EXTL3, FAM20B, FAM222B, FAM234B, FBXO27, FBXO28, FBXW8, FDXR, FEN1, FHL1, FIGN, FIS1, FOSL1, FOXC1, FOXRED2, FSD1L, FZD5, G3BP1, GATAD2B,
GATD1, GBF1, GCC2, GET4, GFAP, GID8, GINS2, GJC1, GNB5, GNE, GOLGA1, GPAM, GPX3, GRK2, GRK3, GSK3A, H2AZ2, HAND1, HECTD4, HGSNAT, HIC2, HMBOX1, HOXB2, HOXC11, HS3ST3B1,
HSPBP1, HYOU1, IFFO2, IGF1R, IGF2BP1, IGF2BP2, IGFBP5, IKZF2, IL18BP, IL1R1, ING5, INO80D, IPPK, ITGA6, JPH3, KANSL2, KATNAL1, KAZN, KDM6B, KHDC4, KHSRP, KIF1A, KIF1B, KIF1C, KLF12,
KLF2, KLHDC10, KLHDC3, LDB3, LDLR, LDOC1, LGI3, LIMD1, LITAF, LMNB2, LNPK, LRATD2, LRP1, LRP12, LRRC14, LRRC57, LRRC8A, LUC7L, MAFG, MAFK, MAML1, MAP2K3, MAP4, MAP4K4, MAPK1,
MARCKSL1, MARK3, MC1R, MCRIP2, MEA1, MEGF9, MESP1, METTL2B, MEX3A, MEX3C, MGAT4A, MGAT4B, MIDN, MINDY2, MKNK2, MLLT6, MMGT1, MPPE1, MRPL30, MRTO4, MSC, MTCH1, MTG2, MTMR12, MTMR9,
MYL3, MYO1C, MYO9B, N4BP1, NAV1, NCBP2, NCEH1, NCKAP5L, NCLN, NDRG2, NDUFA10, NECTIN1, NEMP1, NFAT5, NFIX, NHLRC3, NIPBL, NMNAT2, NOP14, NOVA2, NPM1, NR6A1, NRBP1, NSD2, NTHL1,
NUAK1, NUCB1, NUCLEOLIN, NUFIP2, NUP210, NXF1, ORAI1, OTULIN, P4HB, PABPN1, PACSIN1, PAFAH1B1, PAICS, PALM, PARVB, PATL1, PBXIP1, PCDH7, PCDHGA1, PCDHGA10, PCDHGA11, PCDHGA12, PCDHGA2, PCDHGA3, PCDHGA4,
PCDHGA5, PCDHGA6, PCDHGA7, PCDHGA8, PCDHGA9, PCDHGB1, PCDHGB2, PCDHGB3, PCDHGB4, PCDHGB5, PCDHGB6, PCDHGB7, PCDHGC3, PCDHGC4, PCDHGC5, PCLAF, PCSK2, PDGFB, PDPR, PEX19, PHF2, PIK3C2A, PIK3R2, PIM3, PIP5K1A,
PITPNA, PITPNM2, PJA2, PKD1, PKN2, PLAGL1, PLAGL2, PLEC, PLEKHB2, PLEKHG2, PLEKHG3, PLIN3, PLXND1, POFUT1, POU2AF1, PPARD, PPIB, PPIH, PPM1F, PRICKLE1, PRKCD, PROSER3, PTMA, PTPN1, PTRHD1,
PWWP3A, PXN, RAB1A, RAB1B, RAB22A, RAB8A, RANBP2, RASGEF1A, RAVER1, RBM14, RBM5, RBPMS2, RBSN, RCOR1, REXO1, RFLNB, RHOA, RIMS3, RNF144A, RNF166, RNF215, RNF220, RO60, RPL37, RPS6KA2,
RRP1B, RSAD1, RTL10, RUNX1, SALL2, SATB2, SCAF11, SCCPDH, SCRT2, SEC61A1, SECISBP2L, SEPTIN9, SERPINE1, SETD1B, SETD5, SFRP1, SFXN4, SGTA, SIN3B, SLC1A2, SLC22A23, SLC25A19, SLC27A4, SLC31A1, SLC35A2,
SLC35F6, SLC38A1, SLC7A1, SLC7A5, SMARCD1, SMCR8, SMG1, SMO, SMURF1, SNX27, SNX9, SOCS6, SORBS1, SOX4, SP1, SP100, SPAG9, SPEN, SPOCK2, SPSB1, SRPRA, SRSF4, SSH1, SSH2, SSR1,
ST6GALNAC6, STARD7, STC2, STK25, STK40, STMN1, STON1, STX6, SUN1, SYNPO2L, TACC3, TATDN2, TBC1D20, TBC1D7, TBL1X, TCF25, TEAD1, TET3, THOC5, TIGAR, TIMP2, TJAP1, TLE3, TM2D2, TMEM181,
TMEM184B, TMEM185A, TMEM259, TMEM63A, TMT1A, TNFRSF21, TNRC6A, TNRC6B, TOMM70, TOR1B, TPRG1L, TPX2, TRABD, TRAPPC10, TRIM56, TSC1, TSPAN14, TSTD2, TTC5, TTL, TTLL12, TTYH3, TUB, UBALD1, UBAP2,
UBE2G1, UBE2J2, UBE2Z, UBFD1, UBQLN4, UGCG, USB1, USP46, VAMP3, VANGL2, VAPB, VAT1, VGLL3, VPS37B, VPS41, VPS4A, WBP2, WDFY3, WDR18, WDR4, WDR45B, WNT10B, WSB1, WTIP, XPC,
XPO4, XTBD1, YPEL3, YTHDF1, ZC3H4, ZDHHC14, ZKSCAN1, ZNF275, ZNF417, ZNF598, ZNF620, ZNF696, ZNF714, ZYG11B, ZYX

microRNA: hsa-miR-483-5p
